Organism: Mus musculus
Source: Gene Ontology annotations
Aspect: cellular component
Evidence codes: IBA biological aspect of ancestor; IEA electronic annotation; ISO sequence orthology; ISS sequence or structural similarity

Genes annotated directly (3):
- Dpm1 (dolichyl-phosphate mannosyltransferase subunit 1, catalytic): part of, ISO; IEA
- Dpm2 (dolichyl-phosphate mannosyltransferase subunit 2, regulatory): part of, IBA; ISO; ISO PMID:9724629
- Dpm3 (dolichyl-phosphate mannosyltransferase polypeptide 3): part of, ISS; IBA; IEA; ISO

GO term: dolichol-phosphate-mannose synthase complex
A protein complex that possesses dolichyl-phosphate beta-D-mannosyltransferase activity; contains a catalytic subunit, a regulatory subunit, and a third subunit that stabilizes the complex. In human and several other metazoa, the subunits are named DPM1, DPM2 and DPM3, respectively.
Identifier: GO:0033185
Synonyms: dolichyl-phosphate beta-D-mannosyltransferase complex; DPM synthase complex
Parent terms: is a mannosyltransferase complex
